Organism: Mus musculus
Source: Gene Ontology annotations
Aspect: molecular function
Evidence codes: ISO sequence orthology

Genes annotated directly (1):
- Parp1 (poly (ADP-ribose) polymerase family, member 1): enables, ISO

GO term: NAD+-histone H2BS6 serine ADP-ribosyltransferase activity
Catalysis of the transfer of ADP-ribose groups to the serine-6 or an equivalent residue of the N-terminal tail of histone H2B.
Identifier: GO:0140816
Synonyms: NAD+-histone H2B-S6 serine ADP-ribosyltransferase activity; NAD+-histone-serine ADP-ribosyltransferase activity (H2B-S6 specific)
Parent terms: is a NAD+-protein-serine ADP-ribosyltransferase activity
